Set: AUTOSOMAL RECESSIVE CONGENITAL ICHTHYOSIS
Species: Homo sapiens
Database: Enrichr library Jensen DISEASES Curated 2025
Set type: genes associated with a disease
Resource: http://diseases.jensenlab.org/

Genes (10):
ABCA12, ALOX12B, ALOXE3, CASP14, CERS3, CYP4F22, LIPN, NIPAL4, PNPLA1, TGM1
